Kv4.3-KChIP1 channel complex
Mus musculus, Gene Ontology annotations

A voltage-gated potassium channel complex that contains the Kv channel interacting protein KChIP1 associated with the channel via interaction with the Kv alpha subunit 4.3.

Identifier: GO:0071196
Parent terms: is a voltage-gated potassium channel complex
Aspect: cellular component
Evidence codes: IEA electronic annotation; ISO sequence orthology

Genes annotated directly (2):
- Kcnd3 (potassium voltage-gated channel, Shal-related family, member 3): part of, IEA; ISO
- Kcnip1 (Kv channel-interacting protein 1): part of, IEA; ISO
